# NME2 (NME/NM23 nucleoside diphosphate kinase 2)

Organism: Homo sapiens
Source: KEA3, PhosphoSitePlus 2021 library
Content: substrates from PhosphoSitePlus

Substrates (2):
KCNN4, NME2
